Organism: Homo sapiens
Source: HGNC gene groups

Members (6):
ELP1, ELP2, ELP3, ELP4, ELP5, ELP6

Gene group: Elongator acetyltransferase complex  (ELP)
References: PMID:22854966.
Identifier: HGNC group 539
